microRNA set: NONMMUG007885
Species: Mus musculus
Database: miEAA, NPInter mature

microRNAs (4):
- mmu-miR-1197-3p
- mmu-miR-335-5p
- mmu-miR-425-5p
- mmu-miR-489-3p
